Transcription factor: WRKY55 (AT2G40740)
Organism: Arabidopsis thaliana
Source: AGRIS AtRegNet (part 3 of 3)

DAP-seq targets, PMID 27203113, continued:
GATA4, SERK5, MIOX4, OBP2, AT5G57970, VAMP727, AT5G32678, AT4G00070, AT3G57570, ST4C, AT2G07600, AT2G15220, SCA3, AT3G23840, AARE, PHT4;1, NAS4, AT1G69350, CRU2, AT5G07170, AT2G31990, AT2G32160, CIPK20, BRX-LIKE3, IAA8,
AT4G36770, AFB5, AT1G15405, UBC20, MAKR5, GFAT, NLM1, FRS3, RHA1A, MYB66, AT2G37730, AT1G62050, AT1G74450, AT3G45480, AT2G05190, AT1G11880, PYD1, AT4G15740, EIP9, UVR8, AT1G57690, AT3G31051, AT4G05040, TRM8, AT5G28630,
AT4G32350, RPP5, AT3G26440, DAR4, AT4G02410, AT2G18200, GIP2, AT1G72190, AT1G58130, AT4G15563, NGA4, AT3G29515, AT4G19220, AT1G62695, AT1G78190, AT1G75510, AT1G58390, ZIP3, NCLPP7, LCR40, AT5G28495, KAN2, AT2G23450, AT3G19010, AT1G26100,
SEX1, AT1G17390, SUB1, APE2, AT3G05152, CKX4, AT4G19112, AT5G36240, CRK31, AT3G50300, ARGAH1, AT1G22850, AT1G65850, SUC9, PSK1, CTEXP, OPT1, AT5G26690, KDR, AT4G30790, AT3G10195, GL3, AT1G35570, AT5G66540, AT2G07704,
BPC2, TOPP6, AT5G54780, ROL5, MUG1, AT1G80530, PnsB5, scpl16, AT3G51450, AT3G59160, AT1G60110, PROPEP2, AT3G19800, AT5G64590, AT3G10035, AT4G11160, AT1G02150, POR C, AT4G11405, AT5G58400, AT3G43522, ILL3, AT5G59080, AT3G55690, CRK24,
ANAC087, AT5G05880, AT3G43980, AT5G42110, AT1G71090, RAP2.6, AT3G13140, PERK6, MUG7, AT1G70810, AT3G54200, AT4G18250, AT1G02575, AT4G31510, CYP707A3, OFP18, AT5G13940, BZIP27, AGP3, RFNR2, AT5G66590, LAC17, AT3G24065, AT4G23610, SNM1,
AT2G44260, AT4G29870, NFXL1, ERF-1, AT5G40981, AT3G01160, AT1G71691, AT2G24130, TRM9, AT5G10130, AT5G22530, AT3G58640, RABE1c, AT3G59455, AT1G67270, AT1G31690, ABCG42, TIP2, AT1G75640, AT3G04490, CAM3, RPP13, EMB2744, AT3G04270, AT3G06130,
BAP2, AT3G50650, AT4G24060, BBX28, AT5G62260, CPK1, AT2G40070, AT3G62930, AT5G61540, PRR5, AT2G28130, CYP702A3, AT4G02655, AT1G06830, AT4G32140, AT5G57370, MEE18, AT1G62110, AT5G35740, AT4G30410, YUC3, CNGC11, AT3G51110, CYP79B3, AT1G04555,
ACD6, MYB10, AT5G06520, AT5G23413, bZIP7, AT1G64910, AT4G36180, NAC090, AT2G45685, AT3G33131, AT1G17010, AT3G05425, AT1G07310, AT5G23989, AT4G06481, CLPC1, AT1G07650, CML37, OPT7, AT5G67620, AT5G65130, TBL1, AT4G37550, NRT2.7, EXO70C2,
AT3G29725, AT4G09950, AT3G43200, TT8, AT5G38035, AT1G45010, AT1G16670, AT3G08840, AT1G28327, GATL5, SWEET13, AT1G67238, HSP23.6-MITO, PPa4, CNBT1, AT5G20790, AT5G55670, AT2G44770, AT5G03580, AT4G05170, AT3G01490, CESA5, AT1G10180, AT1G22060, HAM2,
AT3G09032, AT4G28300, AT2G46940, SWEET11, AT4G17660, NUDT6, AT4G05500, TPS04, AT5G07800, AT3G26010, AT3G53190, HDA18, AT1G27150, AT3G33530, AT2G28710, BCA4, FLK, AT1G63560, TPR10, NAC001, SYP73, HB-7, AT1G28250, AT4G20080, NPH4,
RLP12, NRPB12, FBX2, AT1G72510, HCC1, AT1G48120, AT1G75710, AT5G40690, CYP89A6, AT1G65483, AT5G49780, sks14, AT2G24165, AT1G35350, ANT, TTA1, AT5G60548, AT5G45960, AT2G43700, CAM9, hemb2, AT1G11160, ORP1D, AT4G30640, MEE39,
RHC1A, AT5G47380, AT1G04490, AT1G48060, AT5G11140, XT2, ATH13, AT1G01350, MYB15, AT5G51300, AT5G45000, AT1G49032, NTMC2T4, ACLA-3, AT2G19796, AT3G33157, AT3G48237, NUDT5, AT1G67620, AT5G02502, AT1G13000, AT1G69030, AT4G20770, AT5G21050, AT1G23620,
AT4G15960, AT1G09195, AT1G36970, ZCF37, AT3G53235, CRK16, DTX35, AT3G53490, AT1G71870, AT5G66910, AT3G03510, AT2G28940, LTL1, MES13, AT3G60110, AT5G25440, AT5G50760, NIP6;1, AT4G34265, AT1G50660, KCS1, AT5G48730, AT1G74750, AT5G12150, AT4G33080,
AT5G60760, SWEET12, EIN2, AT4G08072, AT4G16960, ckl12, AT2G28390, AT5G19680, c-NAD-MDH2, AT2G46690, AT5G48440, MIR447b, GTF2H2, AT1G56720, AT2G37200, AT4G00893, PXMT1, AT5G41810, AT1G78420, EMB3131, AT1G12760, AT1G76140, AT4G22305, AT1G12451, AT1G10050,
AT4G38550, AT4G34310, EXPA1, GSO2, AGO6, AT2G43120, GLP8, DWF4, AT3G20870, AT5G51220, AT3G27520, AT1G48070, AT2G44870, SARD1, ENODL18, AT4G00300, AT4G39280, PIT1, AT2G04580, AT5G44590, HDA7, MAPKKK16, AT1G59835, USPL1, AT1G35745,
AT5G18310, SYP112, AT1G18850, AT5G56240, EDA11, MORF4, NUDX27, ACR11, AIR9, AT2G47120, SAG20, AT1G72010, AT1G60560, AT5G05230, AT3G42230, PMSR2, AT4G19390, IGMT2, AT5G38750, AT5G61140, RAD54, AT1G21920, SP1L5, AT4G22530, AT4G02420,
AT3G01830, WAVH1, HAC5, AT2G01560, PAO1, AT5G64341, GLR2.1, AT5G61260, PGK, AT1G72430, AT1G11112, GATL3, AT1G22610, NdhU, AT1G02550, AT1G77655, LOL2, AT3G60540, emb1513, KOM, AT2G44380, CYP71, ASB1, AT1G35990, AT5G64950,
AGL66, SHS1, AT1G69150, AT4G08160, AT2G22790, TCP11, AT1G27120, AT1G07280, AT1G10490, SIP2;1, AT3G50180, P4H13, AT1G03730, PRP40A, EDA31, AT1G20100, CYP78A9, ABI4, MPK10, UTR2, AT4G18000, CYP86A7, SNL3, AT5G03905, AT4G12115,
AT5G02420, AT4G03565, AT1G55535, CPK18, MIR390a, ERF14, AT3G24530, SAL2, AT4G11200, DL1D, AT2G42770, AT5G59330, AT1G26530, AACT1, AT3G61610, AT4G12870, AT5G64735, AT5G47790, RMI1, AT2G32415, DME, AGL44, PUP7, FLS4, AT5G28894,
AT1G36060, AT3G55080, AT5G52810, AT5G44578, AT4G23740, CYP721A1, GLR2, AT1G73350, KCS7, AT3G54100, AT3G28430, AT3G19508, HO4, SEC8, SNL4, AT5G22270, AAO2, AT3G13500, BIR1, AT4G23000, IQD18, AT5G38440, AT5G66558, MSRA5, ARABIDILLO-1,
AT3G23550, ATL9, AT1G31390, AT2G28490, XTH18, AT4G31980, PRORP1, AT4G20970, AT1G77550, AT5G28823, AT1G64130, MYBR1, AT2G35250, AT3G52800, AT3G50130, EMB2773, AT1G33870, AT3G50280, LBD15, AT5G59790, AT2G40925, AT2G35810, AT1G05925, PUP14, KMS2,
AT4G19370, RLP53, 3xHMG-box2, TBL2, AT5G45850, AT3G01360, emb1644, AT1G20270, AT4G06750, AT5G19090, AT3G13610, AT2G37690, AT3G61310, AT5G54720, AT2G03580, AT4G29120, AGL98, AT2G34120, AT5G55510, AT4G00280, AT5G46490, OXS2, ACS9, AT4G17540, AT5G22490,
FUR1, AT5G36925, EDA34, AT4G21780, RHF1A, ARI6, HLECRK, SPDS3, AT1G66780, AT1G56470, AT1G78170, AT1G05020, AT3G04990, AT4G38552, MTM1, AT1G14730, CYP86A2, SNRK2.3, AT1G68400, PCR1, HSP93-III, AT4G31115, ECR1, AT1G15840, AT3G22060,
AT1G30550, LAC11, CUL1, AT5G44065, AT5G46900, HTA11, AT1G09520, AT1G29025, PRA1.B2, AT3G04330, AT3G59020, NF-YA10, DCP5-L, AT5G05400, ILR2, AT3G01230, AT4G24140, AT3G27200, AT5G51830, MYB45, PHYC, MTK, PEPR2, AT4G08555, APT4,
FTIP1, SEF, AT1G50770, AT2G06822, WRKY31, RD21B, AT2G41050, AT5G21900, AT3G48180, AT3G03670, AT4G20730, AT4G04670, AT2G36690, DIN10, PnsL4, AT1G14340, AT1G69840, AT1G52810, RBL12, AT5G58520, AT3G28923, AT5G25820, AT5G45020, AT3G55170, AT3G52440,
AT3G45200, AT4G26375, AT1G59865, AT5G32702, AT4G01380, AT1G67670, AT4G03965, AT5G65500, AT3G61198, AT4G10720, AT1G33890, AT1G01150, GLIP5, AT1G05660, AAP3, AT4G15040, FH8, AT5G20310, AT5G07580, PAKRP1, HIPL2, AT4G13550, THE1, AT3G26934, PSRP3/1,
AT5G42010, AT4G08230, AT4G14060, AT3G24518, GSTU13, AT1G01471, EXL7, AT4G10465, AT4G22580, AT5G41612, TDR1, AT5G47600, PHS2, AT4G39780, FKGP, AT3G43825, BIA1, CNGC9, AT5G61560, MEE23, AT1G20640, PDE340, AT1G09575, MET1, EIF3B-2,
AT2G39170, AT4G27657, AT2G30780, AT5G16280, MLO12, AT5G37478, VSR3, AT3G43610, AT5G11010, AT3G14240, AT1G63530, AT5G61450, AT5G23110, PSAD-2, AT4G39840, AT4G36370, AT3G51340, AT5G12880, AT3G17225, AT2G27590, AT3G49200, AT3G57630, OBE1, PLC1, AT4G16141,
HMGB4, AT3G43740, AT2G03972, AT1G02410, UNE17, AT5G16360, AT5G20860, AT5G01230, HAP13, AT4G14610, MIR863, AT2G24750, BGLU31, AT1G03820, RPS4, AT1G17160, AT1G54923, KAC1, YUC8, TH7, AT1G77220, AT1G10720, AT1G30020, PUB22, AT1G05510,
RALFL32, AT2G39920, GID1B, MLO4, TPPH, CB5-E, AT5G14495, AT1G50954, D27, AT5G13980, BGLU27, AT1G10300, AT5G03435, CHIA, AT4G22020, CYP71B23, AT4G30310, AT5G01712, AT5G22280, PYL6, DiT2.2, AT1G35200, AT3G62370, AT2G18480, PTR1,
AT5G38100, AT1G72950, MEKK3, NAK, AT3G29075, STH, ERS, ECHIA, delta-ADR, AT1G33610, AT3G28530, AT2G33140, VSP1, MYB84, AT5G61390, AT2G11190, AT5G02940, AT1G53635, UGD2, AT5G57510, AT5G49560, AT4G14390, AT3G47400, AT1G60890, AT2G18270,
IPP2, AT3G29785, PDC3, LRX1, OGG1, AT2G15670, UPS3, AT1G44125, AT3G17350, AT3G56590, AT3G63450, AT5G27890, AT2G21850, YSL3, AT3G06630, EMB1303, XTH32, AT1G67410, AT3G59070, BAG1, AT1G20490, AT3G07620, AT3G18450, AT4G08097, AT4G29270,
AT3G05350, PEN2, scpl33, SAC9, NMD3, NAKR2, AT3G05810, AT3G59450, STN7, LHT1, MYB46, BG5, AT1G23520, AT1G66553, AT4G11521, AT4G19870, IIL1, HAC4, AT3G55960, CYP96A5, AT1G53815, CSLC6, ARF1, AT1G52070, AT3G42100,
AAE11, AT1G43660, AT3G28510, AG, KOR2, AT1G72880, HSF A4A, LTP5, AT1G80865, CIP4.1, AT5G38600, AT3G52870, AT2G20100, AT3G20370, AT2G24240, PARP2, AT5G06580, SCL33, AT3G05675, AT5G38275, AT1G11320, AT3G28950, AT1G15060, SUC1, AT5G16240,
AT2G06760, AT3G57580, AGP16, ZF1, WAKL3, DHAR3, AT5G09890, AT2G05752, SDN2, EIR1, OBE2, AT2G39410, FAD6, AT2G41835, AT2G18690, VSR7, AGP5, AT4G40045, AT2G16760, AT2G15870, AT4G12065, AT2G21120, AT1G49000, UMAMIT15, AT5G44910,
LCR6, AT1G20740, AT5G64343, AT2G01440, AT2G32320, IRE1A, AT3G03405, AT1G68875, AT1G56270, AT1G56060, ALG10, AT2G05320, BBX29, AT4G17140, ZPR4, PFD3, AT1G31050, IAA10, SPT1, PHI-1, YLS5, CPK21, AT5G51410, AT3G20990, CYP71B3,
AT2G18900, AT1G25530, SYP42, PCR2, AT4G32700, PIRL8, AT4G20920, OFP16, LGT9, AT3G12150, AT1G35333, AT4G21323, AT5G29210, CYP702A7P, AT5G37480, AT3G27997, AT1G23700, B70, HON4, AT4G33920, PLP9, AT5G02910, AT1G75590, AT5G16160, AT1G75200,
ZAT6, CYP82F1, AT5G25451, ABCI12, GDPD3, PSF1, FUT8, AT1G72390, AT4G07510, SYP125, AT5G09960, AT4G26380, AT5G19700, AT3G57100, AT4G06702, AT2G20080, AT5G54400, AT4G09850, MPK17, TOPII, XPO1B, SCPL19, AT3G53810, PRPL28, APS3,
AT5G43755, HMA2, ALMT1, FYPP1, HB-1, AT3G57540, AT3G10020, AT5G21080, AT3G09580, AT1G70630, AT3G47610, AT3G24080, AT2G43590, AT5G44970, Cand8, Tic32-IVa, LCR80, AT2G32295, IDH2, SHV3, AT5G44090, AT3G48510, AT3G22030, ALY1, AT1G44050,
AT1G80610, DiT1, AT3G52105, ARIA, ARFD1A, URED, AT1G36070, COBL1, HSFB4, SK 11, PAO5, AT5G06370, AT1G56050, AT5G38550, AT1G17360, AT3G13280, AT1G80540, EMB2730, AT3G12030, ATCHX5, AT2G33170, AT2G32030, BGLU1, AT2G23520, AT1G49840,
DEL3, AT1G23850, AT3G46110, AT5G49760, FUS9, NF-YB5, AT4G17260, FANCM, AT3G04590, AT1G52870, AT1G47530, NAP1;3, AT3G51440, AT5G65480, AT5G40510, AT2G42360, AT3G33215, AT5G12410, AT3G04000, AT1G13380, AT1G78940, CYCD3;2, AT2G11170, AT4G30380, QRT2,
chr31, AT5G23520, AT2G33845, GRP19, NCED5, AT5G59050, LSM6B, AT3G50860, PNG1, AT4G22650, AT5G19230, AT1G78530, LECRKA4.1, ERF9, AT1G26330, AT1G27820, PME38, AT2G39980, AT5G27980, AT5G14130, AT2G05910, AT1G13485, AT5G28927, AT5G65990, RGF8,
SFC, HMA3, CNGC14, SLAH2, AT5G56310, AT2G42020, AT5G35810, AT4G26620, AT4G28080, EXT4, AT3G25400, AT1G12938, AT3G43890, AT1G53110, AT2G17000, AT5G34854, DCL3, UGT72E3, AT1G43580, AT1G14580, AT3G53630, AT2G37050, AT1G64625, XIH, AT3G32195,
AT4G28360, AT2G21110, CEV1, RAV2, MYB82, AGD8, AT3G30859, AT1G77525, PCN, ACS11, CYP82C3, AT2G35208, AT3G17090, AT3G13594, AT5G61530, HRD, AT1G23720, AT2G35030, AT4G11950, PLP8, AT5G39670, FMO GS-OX1, AT5G52410, AT3G48630, AT5G09270,
AT4G38560, bZIP42, AT1G75970, AT1G01115, CAT8, HB30, AT1G69250, ROPGEF14, AT1G76520, SPL1, AT5G19420, RPL21C, AT1G64830, AT5G28570, AT3G42780, AT5G03660, OPCL1, AT5G66800, AT2G31345, AT2G34190, G6PD6, IAA6, AT4G16080, AT4G30060, AT1G02610,
ISA1, AT4G04985, ABCB27, AT4G15860, CEN2, AGL91, AT1G12423, AT1G33200, AMSH2, AT4G29260, AT3G18050, AT1G13605, SOBER1, RHM1, ORA59, AT5G36297, AT1G30760, AT5G14020, NRT2:1, NAS2, AT1G69790, AT1G55100, AT5G49665, AT4G24330, AT5G48960,
RPB5D, SPL12, emb2731, CWINV5, FT1, STP1, A/N-InvB, RLP6, ZW9, AT1G47400, SUC5, AT3G22920, AT1G26450, AGL95, AT1G04830, CPK32, ENODL3, XTH15, AT1G70280, ATM, AT4G19160, RPP27, AT1G61770, AT5G10695, EMB2753,
AT3G04980, AT1G72600, AT2G13170, RD26, AT5G31804, AT5G28280, AT2G41450, TTG1, AT1G33817, AT3G42190, AT5G40960, AT4G23720, CPK27, HB26, AT2G26970, LARP1a, AT5G37476, SHR, AT4G04745, AT3G15250, AT5G18460, RIBA2, AT4G36105, AT5G41140, ALD1,
AT5G15870, AT1G52710, AT2G31290, AT5G47530, CCP3, UMAMIT30, FBH3, AT3G45095, AT1G07030, AT1G07160, AT4G31230, AT1G73160, EXO, AT5G11850, PROT1, PIRL1, AT1G31220, PAR2, AT3G47090, AT1G24267, AT2G36200, AT1G31540, AT5G14480, AT3G55870, AZI1,
ACR3, AT4G26130, AT2G15650, GA20OX5, AT3G44516, RLP31, AT3G58820, AT1G44020, AT3G52250, AT3G15357, SAMC1, IRX12, NP1, AT3G01800, LBD24, ATR1, AT4G20000, BON2, NF-YC8, AT3G23690, SCRL28, AT1G76920, AT1G07135, PMEPCRF, HCD1,
AT4G24050, AT1G26860, AT1G76590, scpl50, AT2G22420, LCR63, FBA2, AT3G57958, SK18, WRKY25, ZF2, RMR1, ACHT5, AT5G35450, AT4G14920, WRKY55, RBP45A, BGAL5, AT3G55590, RGL3, AT4G14740, AT4G28770, AT1G52200, AT2G18630, AT4G16670,
AT4G22185, AT3G14395, AT5G22480, AT1G30945, TK1b, AT1G01130, NPR1, AT2G01680, AT3G21781, AT2G40520, ATJ1, PUP18, AT1G28307, MIR166a, AT4G24780, PSAH-1, WAKL2, AT1G10040, AT1G65486, AT5G54460, AT5G51380, GATA10, AT2G42460, FACE2, RLP46,
AT2G29520, PRE1, AT5G23340, GAMMA CAL1, AT3G30733, CTF2A, AT3G01175, AT2G01310, AT4G35785, AT1G03590, CA1, AT3G14360, GTC2, AHP5, AT2G42100, MYB27, AT4G14746, AT3G50340, AT1G50110, AT1G06149, AT1G61420, AT1G65080, HVA22A, STT3A, CYCH;1,
AT1G60900, AT3G17150, AT5G06480, AT1G06135, AT1G32460, AT2G37700, AT3G01513, AT2G38780, CPK22, EMB1290, UBP11, AT4G27810, AT4G01210, AT2G26240, AT5G55610, SRO2, AT2G17064, AT3G58310, PATL2, AT5G06430, CARA, AT1G17930, MSRB8, TET12, GH9B6,
AT3G44205, AT1G27100, ARI8, SMT2, AT4G09110, AT5G29613, AT3G10430, AT1G41827, AT1G20480, GASA1, AT2G07155, AT4G04925, LCR16, AT1G19810, DLAH, AT3G02360, AT4G39570, AT1G05805, AT5G07610, AT5G59410, PKp3, GPAT2, AT2G16660, AT1G56700, AT3G07910,
AT4G27300, AT3G13800, AT3G54780, RGP1, AT3G21660, FAR5, HESO1, CYP77A6, AT5G50290, NF-YB1, LACS1, AT3G50040, HAL3A, NYC1, AT5G10605, MYC4, SDG2, AT3G01270, ATI2, AT5G16880, BZO1, GA20OX3, RHD1, AT3G46190, APX6,
AT4G34140, RBP-DR1, AT4G28706, ARC3, AT5G08240, AT5G62770, AT4G00990, CYP77A4, AT3G29000, AT2G29065, AT1G55750, CKX3, AT3G28830, IDD12, PYL3, AT2G43210, AT5G51795, AT2G28440, AT3G32435, AT1G35170, AT3G58730, AT2G15780, AT3G04130, AT3G61660, EXO70H2,
AT4G30020, AGL104, AT3G23860, AT1G76570, SBP2, AT3G25233, AT5G57460, ZF14, ZFP8, ABA4, QSOX1, LAS1, AT2G25300, EXO70C1, AT5G53090, AT3G60660, AT1G49030, AT4G37483, AT5G12340, RPM1, MSH1, MIM, AT1G25390, AT5G10400, AT4G00200,
AZG2, GH9C3, AT5G38910, WIH3, PUT1, AT1G07200, GAD2, GTB1, HB17, AT3G01345, ARAD2, AT2G43850, AT1G56120, AT1G60760, AT3G30216, AT3G49950, AT1G26773, AT4G23970, AT5G06700, RMV1, TAF4B, AT1G61400, CKX7, AT5G66240, AT4G34588,
AMP1, AT3G59110, AT3G16300, AT5G10410, AT3G50695, AT3G43540, AT5G21090, BEH2, AT3G07340, TOM22-V, AGO7, AT1G21286, NUDT3, RTFL11, AT5G21110, AT3G09050, AT2G43620, ABCG33, AT2G39518, AT1G30755, AT1G68360, AT5G52660, AT1G36350, AT5G10560, AT2G35859,
AT1G53430, AT2G13760, AT1G62305, RTFL18, AT5G02660, ASY2, AT1G76660, AK-HSDH I, AT2G33390, FTSZ2-2, AKRP, AT2G47820, FBD1, AT3G42910, AT3G49340, AT3G63210, AT2G40745, AT1G73740, BME3, AT5G63120, RLP24, AT5G34480, AT2G03020, INT4, AT1G59910,
AT3G47965, LBD16, AT1G29715, WR3, JAC1, AT5G18610, AT2G10450, AT1G78060, AT5G28295, ANK, AT4G31460, AT3G03341, AT2G24370, PCFS4, AT5G44875, AT3G21340, AT1G50732, AT3G02590, IRX1, AT2G21010, VMA10, ACA1, MYB107, MIR829, AT5G03140,
AT1G65510, AGL28, AT1G54700, AT5G26250, AT1G30280, AT5G52750, AT1G70590, AFR, AT4G12010, AT2G33255, MYB111, AT3G57120, AT5G50000, AT2G02330, AT1G30282, AT4G24710, UCNL, HAE, MIR166e, RHA3B, AT5G23250, MS5, AT3G25720, AT5G43066, AT4G27020,
AT5G55055, MRN1, AT3G25880, AT1G70450, BGAL12, PR5, AT5G66790, AT1G80400, CPK17, FPS1, AT3G17400, AT1G37037, AT2G31710, AT1G15885, AT5G48620, AT5G27730, AT2G40113, AT4G32120, LINC1, AT3G58530, AT1G47480, AT2G46495, AT4G00905, AT2G36040, AT1G26470,
AT5G08390, AT2G26270, GolS2, AT1G65990, AT4G24175, AT1G10745, AT3G50850, AGP15, CLV1, AT3G28630, AT2G45120, AT1G49750, MIR780, AT1G80060, AT4G13180, AT3G05440, AT1G53633, AT2G46380, AT4G27435, LCV1, AT5G42420, AT1G13550, KRP6, LPA1, TPX2,
AT3G01350, ATBCAT-5, ABCG28, AT2G42980, AT3G49930, AT5G50190, AT3G21320, CBSX6, AT4G14330, AT1G32415, EIF4B1, AT1G65870, AT4G01925, AT4G27250, AT4G03364, AT2G30150, AT2G44820, WRKY58, AT2G38790, AT1G62290, PMP, AT3G51530, AT4G24600, TMAC2, MAP70-4,
AT3G21650, AT5G66370, AT4G31410, HSFA1D, AT5G40090, RKD4, BBX32, NUDT12, AT1G65690, AT1G52800, WRKY34, CLE13, SPT42, AT2G19210, AT5G25100, AT3G43352, DIS2, AT5G62460, ATG2, UGT71B5, ATR2, AT1G28140, GTE2, AT3G60370, AT4G13820,
AT4G36210, AT1G09645, WRKY17, AT1G22790, AT4G27640, AT2G30615, AT5G18140, AT3G60940, AT3G61117, AT3G46350, AT3G48980, WRKY15, AT3G15310, CYP705A2, CIPK13, AT3G33163, emb1579, AT3G21810, AT2G35120, AT2G46735, AT1G05085, HBP5, AT4G32870, EIL3, GH9B1,
AT5G46325, AT4G23364, AT1G04680, AT5G54700, AT5G26740, AT1G66860, PUP19, AT3G54925, HA5, AT3G55470, AT3G55350, AT1G65810, RGTA2, AT5G22545, AT3G02060, AT2G33350, CAX4, AT1G30700, AT3G10250, AT4G33400, IKU2, WAVH2, UREF, STP4, AT2G07070,
AT1G76120, AT5G28200, PRA1.G2, AT5G41330, UMAMIT40, UCH1, AT2G17360, KAT3, AT1G73760, AT2G06025, PGR3, AT4G27740, OWL1, AT4G31985, VSR5, AT4G04480, AT2G15320, AT1G70200, AT4G24840, AT1G74680, AT5G11970, AT5G53135, AT4G10140, MPK4, UGT76E2,
AT3G01870, BXL2, AT2G33360, RECA2, AT2G18890, AT1G35710, CHX20, scpl18, AT5G08680, SUS1, AT1G80290, RLP4, AT1G08165, AT1G21300, CYP71B24, AT1G05577, UMAMIT19, AT3G05920, CPK29, AT3G24610, AT5G65530, AT1G47470, ABI5, AOC3, SD2-5,
AT1G52930, AT1G05136, SOS2, AT3G53960, CYP705A19, AT1G70740, AT1G72030, TAFII59, AT4G30450, AT1G43675, AT2G22122, AT1G13510, PRMT7, AT1G30730, AT2G23148, AT4G17900, ERH3, AT1G35181, RGD3, AT1G48210, KNAT5, AT2G16250, TTL4, AT5G55430, UBA 2,
VGT1, STZ, AT1G71300, MGT5, AT1G14180, AT3G06520, NLA, AT1G12890, GA2OX4, AT3G05500, TBL8, AIR3, AT3G16840, AT1G08910, AT3G16060, AT2G27315, AT3G47160, AT5G49110, AT3G45180, AT5G37210, AGL81, PUM8, SYP122, FKBP15-2, PPCK1,
AT3G62640, EXO70E2, AT1G44820, AT5G44306, AT1G36770, AT1G80510, AT1G63830, AT1G19380, PAL1, AT1G74070, CHX6A, AT5G60270, AT4G00700, AT1G11185, AT4G20040, HSFB3, TOPP1, AT2G33890, CLE27, AT4G25920, SDG21, U1.5, AT2G41550, AT4G39170, XRCC4,
RLP9, AT4G07800, AT1G60380, AT3G48490, AO1, PTR4, AT1G13310, AT2G28960, UBP1B, AT5G27970, AT3G49960, ABCG25, AT5G35370, RGLG4, AT2G37880, AT4G35160, AT3G03930, AT2G10770, TZP, HCEF1, AT3G29140, AT1G30320, AT1G12800, AT3G25240, AT4G28340,
CIPK9, FRS1, HA4, emb2410, AT5G62610, AT3G45638, AT1G28390, GL2, EXO70B1, AT5G38310, ATG18G, AT1G42580, IDL4, MYB6, AT4G14905, GFA2, LHT7, EDS5, AT1G33475, AT3G33055, CDPK6, AT4G07630, AT5G13950, MAP1B, ICK1,
AT1G23330, AT3G13030, SUC2, AT3G21130, AT4G15060, AT3G14280, AT3G04140, AT4G04340, AT1G80450, CRCK1, AT3G57590, AT5G08660, AT1G18360, NCED2, AT3G05390, RLP15, LCR31, AT1G33940, AT2G37800, LAC5, PUP8, AT5G22690, AT2G18162, NPC1, AT3G16750,
DRB3, WRKY18, GS2, AT5G58280, AT1G56130, AT5G60980, GSTF5, AT2G36180, AT1G21520, AT3G02700, AT1G72141, AT1G65481, RBK1, TIM50, PPI2, CPK9, AT3G19540, VTE1, CAT1, AT5G34602, AT2G38260, AT2G04046, AT3G20260, PUCHI, AT3G44326,
AT5G09876, AT3G47295, CCR2, AT2G27340, AT5G47420, AT5G56070, AT5G58412, AT2G17740, AT2G21385, DGAT2, AT5G36937, CSLD6, PAB3, AT3G60450, ILR1, AT4G35710, AT3G30405, AT1G21380, sks11, ABCE3, AT3G32047, AT1G14820, WRKY53, CYP78A8, AT3G19240,
AT3G44805, AT4G16155, AT5G57150, AT1G12990, AT1G77500, IDD2, AT5G05140, AT1G02030, AT2G41170, CER7, AT1G62045, AT4G39580, PIN6, AT3G61898, LOG4, STOP1, IAA2, SQD1, AT1G68470, AT2G41830, OBP4, PIL6, AT2G48030, AT1G60783, AT5G44400,
AT3G07700, ERG28, CYP706A3, AAO3, AT4G35500, AMT1;3, AT3G46600, AT2G14095, AT5G29030, MIR167b, EDA36, PEPKR2, SNRK2.9, XIA, WRKY7, ITN1, FKD1, AT5G67410, YSL8, AT4G36860, AT2G34315, AT1G75530, AT5G59760, AT2G27720, AT3G05320,
DIN9, P4H5, ETG1, TRM11, AT1G25570, PnsL1, AT1G07020, ARI5, AT1G48650, NRPB2, AT3G30650, AT3G10950, EMB3142, AT2G39420, WRKY28, AT2G15740, MLO14, AT1G26930, AT1G54450, AT4G16840, AT4G22190, VAB2, AT2G34330, AT4G07840, AT3G17100,
sks4, AT3G04210, AT2G36630, SUVH6, AT1G17410, AT5G64100, AT3G43570, CLE19, AT3G44400, RANBP1, LOG1, AT1G75720, RCK, PMS1, AT2G29600, FTSH8, AT5G43211, AT3G49220, AT3G62010, AAE18, PRA1.B6, CHX27, AT5G53570, AT5G63340, AT4G03820,
LTI65, AT3G23600, AT2G25450, AT2G37780, AT2G10330, AT5G10970, AT2G11651, AT2G23330, AT5G17270, KINESIN-12B, AT5G32630, MET18, AT5G66675, PUB17, MIR869, AT1G67530, AT3G25790, AT3G57460, TEM1, CYP705A4, AT1G07080, NHL8, AT1G55207, AT2G25420, AT1G19840,
GCS1, AGP22, EDA3, WRKY23, AT4G12150, MLO2, AT5G49680, AT1G69460, RABA2D, AT5G43420, IRT1, AT2G22795, GSR2, HR4, AT3G11300, COR413-PM2, EDS1, AT4G29090, AT1G58037, PAP14, AT3G23880, AT5G51730, AT4G28070, LOX3, MYB305,
HSI2, AT2G31215, AT2G20350, AT2G41945, RVE1, AT1G29670, BET9, SHN2, ATRX, AT5G10820, AT1G56190, ACI1, AT5G30380, GLIP4, AT3G56300, AT3G19940, AT5G14720, AT1G14240, AT5G17340, GTR2, RAPTOR2, AT1G11210, DFL2, AT5G40070, AT1G18740,
BZIP28, AT4G08953, AT4G19925, KNATM, AT5G24210, NLP7, GATL10, AT3G09490, ADS4, AT2G02960, ACC2, AT5G24080, AT1G45238, AT4G36945, SGB1, AT5G37750, UGT71C1, AT1G50575, AT4G16810, AT5G25320, UGT76E1, AT3G58890, PSB29, AT2G38550, AT1G61930,
AT5G43440, AT4G16400, WRKY50, ELF5A-3, AT4G12650, AT3G04181, ACD1-LIKE, IRX15-L, AT3G57700, AT3G18790, AT5G38130, AT1G01100, RTFL4, AT4G22810, CRK5, AT3G61820, AT1G57850, MEE16, AT3G45770, NIP3;1, BAT1, BBX8, AT5G15550, AT2G30100, ENODL9,
AT4G32440, GRIK2, AT5G48175, AT5G54145, AT1G66990, ASN3, AT5G03390, AT1G49050, AT5G13250, AT3G25960, AT5G38270, AT2G17340, OZF2, AT1G22440, AT5G37250, CRK10, AT1G55430, AT5G22850, AT4G11190, TBL15, KCS16, CLL1, TRM3, TIP1;3, AT5G51320,
AT4G32360, COX19-2, VTC5, HA1, DMP1, AT3G29033, AT4G16980, SCL3, AT3G20920, PP2-A7, FBA6, SMAP1, RSH3, AT5G12043, CNGC3, AT1G66880, AT1G75810, AT5G06750, DD18, AT2G26050, AT2G38090, VAP27-1, AT1G41840, MGP3, NAC105,
WRKY27, AT5G51950, PHT1;8, UMAMIT24, AT1G32190, AT2G42480, AT1G49800, STY17, GSTU9, AT2G36210, AT4G02850, AT3G60680, CPK31, AT4G16765, ACA11, AT2G06985, AT2G07791, AT5G39580, AT5G11940, CRF11, MAPKKK15, AT2G01810, AT3G22845, WRKY11, AT2G20690,
CYP71A12, AT3G60440, AT5G08690, AT2G05760, AT1G65500, AT2G21840, AT4G08099, FAS2, AT5G36010, AT1G54200, AT5G45910, AT1G03210, AT5G04730, AT4G36960, NBR1, AT5G48780, AT2G16930, UPI, CWINV2, AT1G51890, AT1G75163, AT5G66340, U2A', RE2, Hop1,
AT5G39020, UMAMIT39-psi, AT3G16280, AT5G55560, AT5G65490, EDA12, AT1G25510, AT1G03370, AT2G42060, AT3G11810, AT3G62450, RIN4, AT2G01510, AT3G51120, ORC3, CNGC4, PDIL1-3, GLR2.2, AT1G07175, AT5G34868, AT3G47670, AT4G04320, AT5G15390, OTP80, S6K2,
ILL5, WAKL6, AGL82, GSTU28, AT5G58610, CYP705A3, DWF5, AT3G15518, PTAC13, GPAT1, CYP706A7, AT5G25340, AT3G10540, SPL14, AT1G17145, AT1G43835, WIT1, TOC159, AT3G28695, LIP1, LUT2, RPP4, TWD1, AT5G58720, PUB8,
AT5G38230, HS1
